Organism: Rattus norvegicus
Source: Gene Ontology annotations
Aspect: molecular function
Evidence codes: IDA direct assay; IEA electronic annotation; IPI physical interaction; ISO sequence orthology; ISS sequence or structural similarity

Genes annotated directly (19):
- Lrp1 (LDL receptor related protein 1): enables, IPI with Prkca PMID:15272003
- Dnm2 (dynamin 2): enables, IPI with Plk2 PMID:20802490; IEA
- Gsk3a (glycogen synthase kinase 3 alpha): enables, IPI with Akt1 (occurs in myotube) PMID:8524413
- Slc12a3 (solute carrier family 12 member 3): enables, IPI with UniProtKB:Q9BYP7 (occurs in nephron) PMID:16275913; ISO
- Map3k7 (mitogen activated protein kinase kinase kinase 7): enables, IDA PMID:34733837
- Akt1: enables, IPI with Gsk3a (occurs in myotube) PMID:8524413; IPI with Gsk3b (occurs in myotube) PMID:8524413
- Prkce (protein kinase C, epsilon): enables, IPI with Prkd1 PMID:15652511
- Prkcd (protein kinase C, delta): enables, IPI with Akt1 PMID:8755528
- Dnm1l (dynamin 1-like): enables, IPI with Plk2 PMID:20802490
- Nsf (N-ethylmaleimide sensitive factor, vesicle fusing ATPase): enables, IPI with Plk2 PMID:20802490
- Dazap2 (DAZ associated protein 2): enables, ISS; IEA; ISO
- Dnm3 (dynamin 3): enables, IPI with Plk2 PMID:20802490; IEA
- Ap2a2 (adaptor related protein complex 2 subunit alpha 2): enables, IPI with Plk2 PMID:20802490
- Ap1b1 (adaptor related protein complex 1 subunit beta 1): enables, IPI with Plk2 PMID:20802490
- Gsk3b (glycogen synthase kinase 3 beta): enables, IPI with Akt1 (occurs in myotube) PMID:8524413
- Slc12a1 (solute carrier family 12 member 1): enables, IPI with UniProtKB:Q9BYP7 (occurs in nephron) PMID:16275913; ISO
- Kif2a (kinesin family member 2A): enables, IPI with UniProtKB:Q6IQ55 (occurs in brain) PMID:26323690
- Dnm1 (dynamin 1): enables, IPI with Plk2 PMID:20802490; IEA
- Cltc (clathrin heavy chain): enables, IPI with Plk2 PMID:20802490

Genes annotated directly: enables, ISO (15):
- Axin1 (axin 1)
- Cab39 (calcium binding protein 39)
- Cdc25c (cell division cycle 25C)
- Cdkn1a (cyclin-dependent kinase inhibitor 1A)
- Foxm1 (forkhead box M1)
- Grin2b (glutamate ionotropic receptor NMDA type subunit 2B)
- Mapk8 (mitogen-activated protein kinase 8)
- Mapre1 (microtubule-associated protein, RP/EB family, member 1)
- Mavs (mitochondrial antiviral signaling protein)
- Mcrs1 (microspherule protein 1)
- Naip6 (NLR family, apoptosis inhibitory protein 6)
- Prkch (protein kinase C, eta)
- Ripk3 (receptor-interacting serine-threonine kinase 3)
- Vhl (von Hippel-Lindau tumor suppressor)
- Xiap (X-linked inhibitor of apoptosis)

Genes annotated directly: enables, IEA; ISO (10):
Cdc6 Sting1 Slc12a2 Bace1 Fermt2 App Irf5 Mapre3 Ripk1 Dnajb2

GO term: protein serine/threonine kinase binding
Binding to a protein serine/threonine kinase.
Identifier: GO:0120283
Parent terms: is a protein kinase binding
